Organism: Homo sapiens
Source: Probes & Drugs

Targets (8):
- MYC (MYC proto-oncogene, bHLH transcription factor): biochemical pActivity 5.01; cellular pActivity 5.24
- DNMT3A (DNA methyltransferase 3 alpha): biochemical pActivity 5.9; cellular pActivity 5.1
- EHMT1 (euchromatic histone lysine methyltransferase 1): biochemical pActivity 4.19
- DNMT3B (DNA methyltransferase 3 beta): biochemical pActivity 5.42; cellular pActivity 5.12
- DNMT3L (DNA methyltransferase 3 like): biochemical pActivity 5.0; cellular pActivity 5.72
- EHMT2 (euchromatic histone lysine methyltransferase 2): biochemical pActivity 4.23
- MAP2K3 (mitogen-activated protein kinase kinase 3): biochemical pActivity 5.01; cellular pActivity 5.24
- DNMT1 (DNA methyltransferase 1): inhibitor; biochemical pActivity 6.07; cellular pActivity 5.22

Compound: SGI-1027
